# PMC5090056 F1

Organism: Homo sapiens
Source: Enrichr library PFOCR Pathways 2023
Set type: genes read from a pathway figure of a published paper
Resource: https://pfocr.wikipathways.org/

Genes (10):
MOB1B, LATS2, AMOT, PATJ, NF2, TAFAZZIN, MST1, CRB3, LATS1, SAV1

Study: PMC5090056
